Organism: Homo sapiens
Source: CellMarker 2.0
Tissue: Undefined
Condition: Undefined

Marker genes (6):
- CD3: experiment (PMID 31700674)
- IL2RA (interleukin 2 receptor subunit alpha): reported as CD25; review (PMID 33183286)
- FASLG (Fas ligand): review (PMID 33183286)
- TRBV20OR9-2 (T cell receptor beta variable 20/OR9-2 (non-functional)): reported as TCR; review (PMID 33183286)
- ITGAL (integrin subunit alpha L): reported as LFA-1; review (PMID 33183286)
- CD4 (CD4 molecule): experiment (PMID 31700674); review (PMID 33183286)

Cell type: T helper(Th) cell, Undefined, Undefined
Papers: Microfluidics-assisted multiplexed biomarker detection for in situ mapping of immune cells in tumor sections. Microsystems & nanoengineering 2019 (PMID 31700674) | Exosome-based immunotherapy: a promising approach for cancer treatment. Molecular cancer 2020 (PMID 33183286)
